Phenotype: Abnormality of the vertebral spinous processes
Species: Homo sapiens
Database: Human Phenotype Ontology gene annotations
Identifier: HP:0008516
Parent terms: is a Abnormal vertebral body morphology

Genes with this phenotype in their diseases (2):
- CDH11 (cadherin 11): Branchioskeletogenital syndrome (ORPHA:1299, very frequent)
- CYP27A1 (cytochrome P450 family 27 subfamily A member 1): Cerebrotendinous xanthomatosis (ORPHA:909, occasional)
